Organism: Arabidopsis thaliana
Source: Gene Ontology annotations
Aspect: molecular function
Evidence codes: IMP mutant phenotype

Genes annotated directly (3):
- FMO GS-OX1: enables, IMP PMID:17461789
- FMO GS-OX2: enables, IMP PMID:18799661
- FMO GS-OX3: enables, IMP PMID:18799661

GO term: 5-methylthiopropyl glucosinolate S-oxygenase activity
Catalysis of the reaction: 5-methylthiopropyl-glucosinolate = 5-methylsulfinylpropyl-glucosinolate.
Identifier: GO:0080104
Parent terms: is a oxidoreductase activity, acting on paired donors, with incorporation or reduction of molecular oxygen
